Organism: Homo sapiens
Source: Enrichr library Enrichr Users Contributed Lists 2020
Set type: gene lists contributed by users
Resource: https://maayanlab.cloud/Enrichr

Genes (1447):
CDH13, FAM117B, ITGA2B, DDX60, RPL7A, MUC13, LMO4, PMF1-BGLAP, AHDC1, ATG7, BMP6, SGF29, RBPMS, CHD8, TPO, MXD4, FAM13B, PTCHD1, ATP10A, NUCB2, G2E3, CHSY1, CHGA, TAOK2, KRTAP24-1,
AKTIP, TSTD2, ENTPD7, HES1, PDIA3, KLHL35, EBF3, DIDO1, AMOTL2, NUMA1, SPSB4, ST7, EMSY, RICTOR, PLCG1, DYNLL2, VWC2L, ST8SIA2, HEXIM2, XYLT1, MFF, TMEM87A, MIR222, ZDHHC21, SSBP4,
PTBP3, ARHGAP6, TMEM125, MIR574, SLC26A7, PINK1, ZSWIM7, SPATA18, CHRM4, PTPN1, PRPF6, NCAPD2, ATG4C, TMEM126B, GCNT4, ACOT11, AQP9, BDH1, PYM1, KCTD3, THOC3, FZD7, PEBP4, VMA12, NEDD4,
SLC38A2, TNRC6A, RPL10A, PRICKLE1, CSMD3, PTPN20, ATOH8, PSD3, RASSF8, PPP1R3A, SOX12, TMEM135, HDGF, RABGGTA, KIDINS220, LHCGR, ALX3, IRF3, PRR30, IL15, DCTD, MPP7, RPL5, UMPS, SMIM14,
GAB2, SUSD4, TLE4, PRKY, MGMT, CACNA1G, SLC25A48, SERINC5, JARID2, DAZAP2, TEAD1, FAF2, ZFAS1, EFNA5, B4GALNT3, PEX3, CSNK1G3, MAT2B, FANCF, TUBGCP5, MYLK2, DDX25, LMX1B, PRR12, UBXN2A,
NRIP1, DKK3, KCNK2, CUL4A, SLC14A2, SH3GL3, CRYL1, TLX2, PAIP2B, DCTPP1, GLT8D1, SLC4A3, CD82, WSB1, ZDHHC20, CRY2, DAPK2, TARBP1, U2AF2, LNX1, NUPR1, SRSF3, RPS6KA3, GRIA2, FOXP1,
GRAMD4, MIR15A, BID, SLC2A7, MAP2K6, DHRS3, ZFAND6, ARL8A, SERF2, CDC50B, PRRC1, SORCS1, SCP2, CNN2, INTS14, FMR1NB, TIFAB, FADD, CSE1L, PLCL1, SALL3, PLCB1, CCNH, NUDT4, CMKLR1,
CASZ1, CDH18, COX5B, SLC1A1, ROBO1, GRK5, IRS1, SLCO2A1, PIGL, GPX5, PRPS1L1, STMND1, NECTIN2, GDNF, SLC22A6, ABHD5, CRIM1, STK40, NR4A3, SEMA3F, USP7, ABI2, HIVEP2, ZC3H15, SEPHS1,
BCL11A, ADAMTS17, PEX10, DCAF12L2, PRDM1, SYVN1, KAZN, PLB1, SPEN, IKZF5, RMDN1, MME, DCK, EXOC7, IGF2BP1, ENPP6, MRPL52, TIAM2, RFPL4B, MIR17, KIF6, ADM, DACH1, RPLP0, RCN1,
PAK1IP1, CHPF, IMMP2L, STXBP3, ATL3, CPNE8, TMEM252, IGFBP3, VSTM2B, WDR75, ROR2, ATXN7L3B, SLC6A5, ITGAX, POLA1, SLC5A11, LEO1, NXPH1, PSAT1, GLCCI1, TNS1, AK4P3, SLCO1C1, NFATC2, CIMIP4,
ARID3A, PDE6H, DDI1, ACVR2A, GLI3, EMC2, ATE1, KLF12, TH, FGF16, LETMD1, NEO1, RAD51C, TFAP2B, NOTCH2, KCTD15, PDE4DIP, FOXI2, IMPDH1, CBFB, PCDH8, SIK1, TNFSF8, APOBEC4, HNRNPAB,
NUMBL, BCAN, PIP5K1B, CACNA1E, COLEC12, CDC42BPA, SELENOH, NUAK1, CDH6, EEA1, ID2, PLEKHJ1, FAM216B, GTF2E2, NAV3, WNK2, GTF2IRD2B, PXYLP1, ADORA3, ARMC5, COPG2, BICC1, BNC2, NSMCE4A, MEF2A,
SH3GLB1, ZC3H12A, ABCA1, RBM28, CAMK2G, RRP15, ETS2, GET4, UQCRQ, RNF217, PARD6B, CD37, SLC10A2, TRIM62, ARFIP2, PTH2, PVT1, NFIB, MEX3B, AGBL5, EML4, BRAT1, JADE3, GPATCH2, CIB1,
TAC1, SCNN1G, CDH1, LMNA, LYRM9, NCOA3, ASF1A, SERBP1, RPLP0P6, CR2, ALDOA, NOX4, TSEN15, TLR2, TFEC, MECOM, PHF23, DPYSL2, KPTN, PRKD3, U2AF1, NAV1, INTS6L, PRSS38, ARMCX6,
IGF1R, FAM168A, TOX, PJA1, USP42, KATNBL1, OPA1, SOS1, SCAMP1, SEMA3D, PDE8A, ELP4, MGST2, PSMB2, CYP26B1, PEMT, PTEN, PLXNC1, NR2C2, CHD1, GRIK4, PGLYRP3, FAAP20, SIPA1L1, HNRNPL,
CTSC, COL23A1, KAT6A, POLG, ZMAT3, TBX22, FGF2, OTUD4, PIK3C2A, DLG1, TC2N, PI16, ACSS2, KCNIP3, PTBP2, AFF3, SMO, FBN2, NAT10, GHITM, TTLL4, AJAP1, PHTF2, MRPS28, VPS13D,
COMMD3-BMI1, PURG, LRIG1, LTBP4, SAXO2, CNBP, PPP6C, SYT8, TEX35, TTLL11, RFX8, ABCA2, FZR1, HOXA7, ADGRG6, CNR1, TRIM52, PSMD3, UBE2C, TCF21, UVRAG, SNU13, CDK5RAP2, TENM3, B4GALNT4,
CIB4, LRRC4C, PLSCR4, MADD, EIF1, ZKSCAN2, EIF1AX, SAXO1, CHD7, RAB2A, PFKP, COL4A4, ARID4A, MAP1B, PPCDC, LRTM1, STK16, F8, TEX11, PTPRM, ELAC2, SLC52A2, MDFIC, GALR1, HAPLN3,
TFRC, SKAP2, DUSP8, ARID5B, RREB1, ST8SIA3, DNAJC2, ITGB5, ADAMTS6, UNC13B, WDSUB1, SGCD, BCKDHB, MAP10, SLC41A2, TOPBP1, APLP1, PHACTR1, TTLL7, WFIKKN2, FAM110B, IRF2BP2, INPP5F, ARHGAP29, SOX14,
PRR16, CALR, EZH1, VPS4A, NTRK2, BARX1, STAC, DDX17, PA2G4, GSC, CCDC166, POLD2, DHX35, HNRNPR, SGK1, ACAT1, PTRHD1, CALY, DDX3X, SEC11A, DYRK1B, WHAMM, PAX3, AIFM1, DCAF17,
DUSP10, PBX3, CGNL1, PRKACB, SP3, DALIR, BTG3, MIR675, PDE12, ADAMTS10, STK39, A1BG, SRPK1, SERPINI2, TSPAN9, LRRTM4, SLC30A3, GTF2H1, THAP12, ABCC12, SYNE2, SEC61G, SCUBE1, HSD17B3, TAF13,
PITX2, BMPR1B, MCPH1, ZDHHC19, DVL3, IRF8, SHANK2, EAPP, CERCAM, NECAB2, PARVA, MTAP, SCML4, TRIQK, PTPRK, LUZP1, MTX1, SERTAD3, APOH, RAB14, LHX4, ANO5, KLHDC7A, SOX6, GAB4,
CD164, SBK1, STPG4, CETN3, EXTL3, LGALSL, NOL9, FXR1, RASSF3, CASP8, HIF1A, LMCD1, METTL21C, CYLC2, NEUROD6, RGS6, NEDD9, GJE1, MFGE8, NUCKS1, CDKN2C, MOB1A, NUP153, FKBP9, CCDC83,
MESP1, EDA, RBX1, MSX1, CDC42EP1, GALC, PPARGC1B, TLR4, GOLGA5, ZKSCAN5, EPHA6, SLC6A14, BTBD10, PLD1, ATRAID, SH3BP4, PHF12, HDAC8, HOXC5, STON2, GLI1, FENDRR, LSM2, CYP2R1, ODC1,
FTMT, GCNT2, PDE1C, LHX2, CARD19, SLC5A12, IGSF11, MDN1, PCDH9, FGF13, ALK, SATB2, TNS3, ZBTB16, FAM53B, RTKN2, KIF26B, ARHGAP15, KLF4, PIGM, E2F8, YBX3, TNFSF10, SOBP, VCP,
ASPHD2, HS3ST4, CKB, PIP5K1A, HTATIP2, TUBA1A, RACGAP1, VRK1, WASL, NFKBIA, PAK3, PRR32, KLHL9, BAMBI, OCA2, EDRF1, PROK2, PRR14, ENPP7, MTMR11, ALX4, ZBTB1, NTM, SP4, ANKRD26,
CLP1, ADORA2A, HOMER1, CFL1, CMTR2, SKI, TMEM222, UAP1, AMER2, P3H2, GPR4, RPS29, ATXN2L, PTP4A2, LMTK3, NMD3, SREBF1, CNTLN, CELF4, GPC6, SLIT2, EGLN3, WIF1, BRPF3, HSP90AA1,
VAV2, IL5RA, DMRT2, MYADM, ARTN, OXGR1, FOXK1, BECN1, STAG1, CORO7, ADGRL3, RPL34, ACTR1B, LMO1, CACNA1H, STEAP4, SP140, ZFX, MAST4, ASIC2, AGBL1, ADGRL2, REV3L, PYROXD2, XPO1,
IL20RB, PHF13, OLFM4, TLE2, AMBP, FRMD5, LRRIQ3, AMOT, F2R, STK3, PITPNM1, TSKU, HERPUD2, LMNTD1, VLDLR, SEC23IP, CAPZA3, ZP2, NAV2, TMPO, ANKMY2, SETSIP, CLRN3, WDR5, TSPAN7,
HEMK2, C1QTNF4, TAC4, ANO1, KDR, FBXL19, PARD3B, TENM1, RYBP, SBF2, MBD2, DOK5, PRICKLE2, MIR760, CNKSR2, ABLIM1, TTK, METTL25, GPC4, SLC35E1, PPP2R2B, MRPS22, HMCES, LMBRD2, PLXDC2,
ADAMTSL3, ATP10D, PPP1R12B, PLSCR5, PSME3, MIR137, NTMT1, EIF1AY, ODF2, ETV5, MIRLET7I, CEBPG, IRX5, PCDH19, RASL11B, TLX3, TMEM17, VDAC2, KCTD8, TLR5, ADCYAP1, AFF2, FAM168B, TMEM65, SPATA2,
LGMN, NAA20, SASH1, GORAB, THADA, SWAP70, PHLDB3, ADAM22, CHURC1, ISOC1, GRN, SRGN, GLRA3, LHPP, CACNG3, ARL4A, ASPSCR1, RAPGEF1, SLC9A7, NRK, LMBR1L, FRMD6, GMNN, TGM4, PLCH2,
MAGI3, DLD, KDM3A, GPR84, AMMECR1, PLEKHA7, ZFR, ACTN1, SIPA1L2, KALRN, ALAD, TRIP11, PLA2G4A, MIR148A, SLC2A10, KLF5, PTPRE, EBF4, PRKCB, HMX3, ASIC4, DCP1A, TSC22D3, KCNQ5, TRAPPC3L,
PLXNA2, ZMAT2, ABCB11, FAM193A, VCAN, KMT2D, UBE4B, MCCC1, TMEM132C, SEMA6B, PAPOLG, FOXN3, MCEE, PATJ, FGFR3, UNC13C, THBS2, ALDH2, IGFBP7, PIP5K1C, MCM5, WNT11, TYRP1, ENAH, UPK3A,
DUSP11, FMNL3, CNIH3, SMAD7, CLMP, CIC, FGF5, DNAJB8, SIM1, RAB38, ADCY1, TTC32, RAD50, FRK, ALCAM, MARCKS, COQ6, PICALM, LRRK1, RBFOX3, MIR190A, NEMF, PPARD, PMF1, ST8SIA4,
ETNK2, URI1, RHBDL2, COL19A1, NUP50, KDM5B, MTMR4, EIF4G2, SLC30A2, GAB1, RPL10L, GATA2, MAP3K20, PDE3A, TSPYL5, OSTN, PSMA3, DMAP1, SYT11, MIPEP, LHFPL1, GRIK1, HSBP1L1, SH2D1A, ECT2,
RASGEF1B, IRX3, RBM41, RGS3, CDC20, EVI5, RTKN, ACADSB, COX4I1, GTF2A1, TRPM1, TRAF3IP3, PAN3, DNAJC14, SPOPL, TACC2, MAF, EPB41, ILF3, KSR2, NCK2, SORL1, BBC3, TLE1, ARAP1,
AURKB, DNAAF5, RRAGB, SCAF1, BMI1, EYA4, MALRD1, UBE2G1, ACAA2, DSE, RRAS2, TBC1D8, MIR211, MICAL2, RSRP1, CPNE3, TRPM8, ACACB, CREB5, PALD1, DYRK1A, SUGP1, DACT3, DOCK1, PMP22,
ANKRD28, STX1A, ATP6V1B2, AP1G1, GADD45G, CHMP2B, BAZ2B, NECTIN1, APOO, SLC28A3, MROH9, LMAN2, TMC3, MIR346, FMC1, MPPED2, ZMYND8, KANSL3, NRP2, COMMD10, CHIC2, NCKAP1, SALL1, GPRIN3, RSPO3,
ARFIP1, NTRK3, RUNX1, COL11A1, SOCS6, NHLRC3, BARHL2, MRPL23, TEX44, PRR5, SNTB1, PAQR3, ALMS1, PGRMC2, USP24, SNRPB, GALNT5, MYDGF, CDKN2A, CDH11, ARL6IP4, LYRM1, IFT25, CDK5, SLC3A1,
SIPA1L3, POPDC2, LRTOMT, SLX4IP, PPP2R1B, RFX1, CNIH4, EID2B, EVA1C, TIAL1, PPP3CA, DCP1B, MCU, GEM, ARID1A, TMEM186, HOOK1, SLC52A1, ISG20, CACNA2D3, MIR599, EPHA5, ISL1, PAPOLA, ENO1,
FAR1, DYTN, SELENOS, BMP2, MIR9-3, SPATS2L, PCLO, SMARCA1, MIR7-2, DPF1, GALNT18, CRYBB3, CNGB3, TNKS, KCTD2, HERC2, ABI3BP, CCDC9, MPDZ, CENPW, LIN54, ACTRT1, XPO6, AGR3, MALT1,
MIR100, MARCKSL1, GATA4, SUCNR1, COL13A1, ODF2L, GPALPP1, NPSR1, FEZF2, MED12, XRRA1, GPSM2, PCBD2, IFRD2, FERMT1, FNDC3A, MIR874, EDNRB, EPHA3, NUDT12, GRHL3, SOCS1, MZF1, GPR45, SPRY2,
UBE2K, NR2F2, ARHGAP17, MIR214, ARRDC4, HNRNPF, ICOS, OAT, TGFBR2, LEPR, MIR7-1, INPP5A, STAG3, ARHGEF16, KANSL1L, CARMIL1, TRIM33, AURKAIP1, AKAP10, GPR26, SLC25A36, TENM4, FBXO11, ADAMTSL1, MICAL3,
DAB2, MB21D2, RPGRIP1L, CDK2AP2, SOD3, OTX1, NR0B1, ACKR3, CDK15, NUBP1, VAPA, SLC1A2, AKAP6, TOB2, CALD1, CDKN1C, MAPKAPK2, RPAP3, ACTL7B, FAM181B, FBXO36, PRR5L, NUDT14, GRID2, DHX16,
ZZZ3, PTH, INPP4B, ZIC1, ZMYM5, JOSD1, PARP16, PPME1, DLG2, ACBD4, GPRC5B, JAG1, TSIX, ATG2B, RPA1, FHL5, AAGAB, INPPL1, AKAP13, KCNQ1OT1, ZBTB4, PTPN13, HNRNPUL2, FEM1A, EDN3,
GPD1L, LUZP2, PKN3, RBAK, SP5, TSHZ1, MIR331, FNDC7, AXL, MYPOP, NOS1, LRRTM1, THRSP, LMAN1, TMEM220, PDZRN4, SAP130, OCEL1, TSHZ3, SOX13, RUNX1T1, BRWD3, SEMA3A, IST1, SMOC2,
CAST, TINAGL1, SECISBP2L, MID1IP1, FUCA1, CHRNA1, CXCR4, KNTC1, MED27, CHORDC1, BRINP1, AKIP1, BMP5, ANTXR2, RBMS3, HCN2, TRPS1, OPA3, IRF2BPL, RPUSD3, LPIN3, MGA, GTF2IRD2, TRAF2, TM6SF1,
PEPD, MARK4, GPR85, TCERG1L, HTR2C, OPTC, NGFR, CTF1, P2RY2, CPSF1, SAMD5, GSK3A, NCKAP5, SP140L, CAMK2A, CD83, RNH1, ATP8B4, RHOB, DCAF12L1, PACSIN2, DIO2, TWIST2, KLHL25, CEP170B,
TATDN3, DMRT3, ABCA9, MLXIPL, PGPEP1L, PKDCC, HDAC4, MTCL1, PIM1, PLPPR1, BAIAP2L1, ORAI3, CHL1, NFIC, BLVRB, VEPH1, HERC1, SNHG7, SLCO3A1, NCALD, ALOXE3, GLIS2, ARHGAP42, GDPD2, KLF13,
UBE2E3, SH2B3, UBE2U, KCNMB3, RASSF2, EPB41L5, IL1RAPL2, CNTN2, GPR3, HAAO, MIR761, SEC23A, MREG, MID2, ISCA1, AGBL3, LINS1, CCNL1, RAD51B, FGFR2, PRRG4, WWC2, HS2ST1, BOLA3, NLGN3,
DDR2, IFITM5, OSBPL9, NHLRC2, BUB3, ARHGAP28, GAD2, BICD1, C8B, PPP1R9A, PSMD14, CDH12, ARHGAP24, PLEKHA4, AK4, NTF3, BRINP2, DOCK4, EGLN2, KIT, PDCD5, CYBRD1, SNX7, FSTL5, E2F2,
PXDN, MTHFD2L, SRF, ITFG2, KATNAL1, PNRC2, BAX, STOX2, CACTIN, DIAPH2, ENTPD6, TMTC3, AAMP, FMC1-LUC7L2, PYCR2, SET, DNAH2, MRPS7, CSTB, PBX1, PITX3, TNS4, BARX2, PIK3R1, KAT8,
MVB12B, HSPG2, C1D, FBXW7, TRIM56, PI15, FAM53A, MIR30D, GLIS3, HNRNPA2B1, NEU3, MRPS30, CLNK, TOMT, PIK3C2B, KIF23, MDGA2, MBOAT1, JAK1, CCDC90B, SEC62, JAZF1, CDKN1A, NGLY1, SLC29A2,
KCNMA1, SERPINB8, PDCD1, FRMD4B, GP5, KDELR3, PRKX, NKX1-2, CHST14, SPEF2, PPP1CB, EIF3F, CTSK, LRRC27, ANP32E, AFAP1, ADAMTS1, ARNT2, VIM, LDB3, KHSRP, MYO18A, ADK, CCDC6, AFAP1L2,
TMEM97, TTC3, UBE2E2, TIAM1, MIR592, USP9Y, EIF4B, SRBD1, ABHD13, EDNRA, MAGEB5, HTR2A, SETBP1, MBTPS1, MANSC1, NBR1, MED13L, GULP1, CHMP5, ARMC2, TSC22D1, SLC4A8, PTPN21, AAMDC, UPP2,
CLDN9, CITED1, PPFIA3, NMT2, ID1, ATP7B, TSC22D2, HMGN2, LOXL2, RMND5A, AACS, MYO7A, KMT2C, TSPAN8, LPAR1, KDM6A, CREBRF, LGALS1, TGIF1, SNRPD2, RAB3IL1, ATG4B, S100A10, CDCA7, LDHB,
ZBTB10, G3BP2, CDK9, COG7, BCR, KIF1A, HSP90AA4P, CADM2, SYNE3, MACF1, EBF1, MAP3K7, PRL, DGAT2, HMCN1, APEH, CHD2, PCDH20, NCAM2, PLTP, NOVA2, MNT

Gene list: peaks from Msx1 ChIP-seq
